Phenotype: azoospermia
Species: Mus musculus
Database: Mouse Genome Informatics, Mammalian Phenotype annotations of single-gene genotypes
Description: a condition where there is no measurable level of spermatozoa in the semen
Identifier: MP:0005159
Synonyms: absence of sperm; absent sperm; aspermia
Parent terms: is a absent gametes; is a abnormal spermatogenesis; is a abnormal sperm number; is a decreased male germ cell number

Genes whose perturbation gives this phenotype (235):
- Spmap2: Spmap2<Tg(PDE5A)1Ynk>/Spmap2<Tg(PDE5A)1Ynk> PMID:10747865
- Dnmt3c (DNA methyltransferase 3C): Dnmt3c<rahu>/Dnmt3c<rahu> PMID:28854222; Dnmt3c<em4Sky>/Dnmt3c<rahu> PMID:28854222; Dnmt3c<em2Sky>/Dnmt3c<em3Sky> PMID:28854222
- Slc12a2: Slc12a2<tm1Bhk>/Slc12a2<tm1Bhk> PMID:10683373; Slc12a2<tm2Bhk>/Slc12a2<tm2Bhk> PMID:10683373
- Mlh3: Mlh3<tm1Lpkn>/Mlh3<tm1Lpkn> PMID:12091911
- Nkapl: Nkapl<tm1(KOMP)Vlcg>/Nkapl<tm1(KOMP)Vlcg> PMID:25875095
- Agps (alkylglycerone phosphate synthase): Agps<bs2>/Agps<bs2> PMID:21353609
- Ankrd31: Ankrd31<em1Sky>/Ankrd31<em1Sky> PMID:31003867
- Zcwpw1: Zcwpw1<em1Kliu>/Zcwpw1<em1Kliu> PMID:31453335; Zcwpw1<em1(IMPC)Tcp>/Zcwpw1<em1(IMPC)Tcp> PMID:32744506
- Zbtb16: Zbtb16<lu>/Zbtb16<lu> PMID:15156142; Zbtb16<lu>/Zbtb16<lu> PMID:5088020
- Ggnbp2: Ggnbp2<tm1Bbs>/Ggnbp2<tm1Bbs> PMID:28592902; Ggnbp2<Gt(IST12476F10)Tigm>/Ggnbp2<Gt(IST12476F10)Tigm> PMID:28823874
- Pank2: Pank2<tm1Jgt>/Pank2<tm1Jgt> PMID:15525657; Pank2<tm1.1Suja>/Pank2<tm1.1Suja> PMID:22815849
- Lvs (lacking vigorous sperm): Dms/Dms<+> PMID:11870080
- Tex19.1: Tex19.1<tm1.2Ics>/Tex19.1<tm1.2Ics> PMID:23674551
- Jam3: Jam3<tm1Lex>/Jam3<tm1Lex> PMID:19109565
- Lmna: Lmna<tm1Stw>/Lmna<tm1Stw> PMID:14996939; Lmna<tm1Rben>/Lmna<tm1Rben> PMID:23382700
- Kitl: Kitl<tm2.1Pbes>/Kitl<Sl> PMID:19874813; Kitl<tm3.1Pbes>/Kitl<tm3.1Pbes> PMID:19874813
- Top6bl: Top6bl<em1Arte>/Top6bl<em2Arte> PMID:26917764; Top6bl<em2Arte>/Top6bl<em2Arte> PMID:26917764
- Terb2: Terb2<em1Leim>/Terb2<em1Leim> PMID:30718482; Terb2<em2Leim>/Terb2<em2Leim> PMID:30718482
- Nupr1: Nupr1<tm1Jlio>/Nupr1<tm1Jlio> PMID:18495683
- Pramel13: Pramel13<em2Dean>/Pramel13<em2Dean> PMID:31729367
- Siah1a: Siah1a<tm1Ddlb>/Siah1a<tm1Ddlb> PMID:11884614
- Sycp2: Sycp2<tm1Jw>/Sycp2<tm1Jw> PMID:16717126
- Topaz1: Topaz1<tm1Ics>/Topaz1<tm1Ics> PMID:26358182
- Syce1: Syce1<tm1Hgu>/Syce1<tm1Hgu> PMID:19247432; Syce1<em1Rrca>/Syce1<em1Rrca> PMID:32402064
- Utp14b: Utp14b<jsd>/Utp14b<jsd> PMID:15289605
- Psmc3ip (proteasome (prosome, macropain) 26S subunit, ATPase 3, interacting protein): Psmc3ip<tm1Rdco>/Psmc3ip<tm1Rdco> PMID:14667414
- 4930447C04Rik: 4930447C04Rik<em1Amp>/4930447C04Rik<em1Amp> PMID:27796301
- crsp: crsp/crsp PMID:11353515
- Brdt: Brdt<tm1a(EUCOMM)Wtsi>/Brdt<tm1a(EUCOMM)Wtsi> PMID:26994494
- Tdrd12: Tdrd12<repro23>/Tdrd12<repro23> PMID:19897936; Tdrd12<tm1Yam>/Tdrd12<tm1Yam> PMID:24067652
- Cks2 (CDC28 protein kinase regulatory subunit 2): Cks2<tm1Sir>/Cks2<tm1Sir> PMID:12714746
- Prdm1: Prdm1<tm1.1Clme>/Prdm1<tm1.1Liz> PMID:19737919
- Akap9: Akap9<mei2-5>/Akap9<mei2-5> PMID:23608191; Akap9<mei2-5>/Akap9<repro12> PMID:23608191; Akap9<repro12>/Akap9<tm1b(KOMP)Wtsi> PMID:23608191
- Lipe: Lipe<tm1Gam>/Lipe<tm1Gam> PMID:11564684
- Hormad1: Hormad1<tm1Rajk>/Hormad1<tm1Rajk> PMID:21079677; Hormad1<tm1Atot>/Hormad1<tm1Atot> PMID:21478856; Hormad1<tm1.2Atot>/Hormad1<tm1.2Atot> PMID:21478856; 1 more
- P2rx1 (purinergic receptor P2X, ligand-gated ion channel, 1): P2rx1<tm1Chn>/P2rx1<tm1Chn> PMID:10638758
- Dmrtc2: Dmrtc2<tm1(cre)Knis>/Dmrtc2<tm1(cre)Knis> PMID:17098235
- Cdk4: Cdk4<tm1Kiyo>/Cdk4<tm1Kiyo> PMID:16730350
- Clpp: Clpp<Gt(IST11134F10)Tigm>/Clpp<Gt(IST11134F10)Tigm> PMID:23851121; Clpp<Gt(IST13563G11)Tigm>/Clpp<Gt(IST13563G11)Tigm> PMID:23851121
- Adrm1: Adrm1<Gt(OST128063)Lex>/Adrm1<Gt(OST128063)Lex> PMID:21048919
- Kiss1: Kiss1<tm1Coll>/Kiss1<tm1Coll> PMID:17563351
- Mov10l1: Mov10l1<tm1.2Eno>/Mov10l1<tm1.2Eno> PMID:20547853; Mov10l1<tm1.2Jw>/Mov10l1<tm1.2Jw> PMID:20534472
- Safb: Safb<tm1So>/Safb<tm1So> PMID:15798188
- Kl: Kl<kl>/Kl<kl> PMID:9363890
- Mei4: Mei4<tm1Bdm>/Mei4<tm1Bdm> PMID:20551173
- Terb1: Terb1<tm1a(KOMP)Mbp>/Terb1<tm1a(KOMP)Mbp> PMID:24413433
- Gal3st1: Gal3st1<tm1Kho>/Gal3st1<tm1Kho> PMID:11917099
- Morc2b: Morc2b<tm1Jw>/Morc2b<tm1Jw> PMID:29329290
- Nhlh2: Nhlh2<tm1Irk>/Nhlh2<tm1Irk> PMID:9090387
- Tesmin: Tesmin<em2Qsh>/Tesmin<em2Qsh> PMID:34388164; Tesmin<em1Qsh>/Tesmin<em1Qsh> PMID:34388164
- Cntd1: Cntd1<tm1e.1(KOMP)Wtsi>/Cntd1<tm1e.1(KOMP)Wtsi> PMID:24891606
- Btbd18: Btbd18<tm1Dean>/Btbd18<tm1Dean> PMID:28292424
- Cnbd2: Cnbd2<tm1Dwac>/Cnbd2<tm1Dwac> PMID:24339785
- Apaf1 (apoptotic peptidase activating factor 1): Apaf1<tm1Her>/Apaf1<tm1Her> PMID:10656767
- gro26: gro26/gro26 PMID:12955145
- Rxfp1: Rxfp1<tm1Jgo>/Rxfp1<tm1Jgo> PMID:14701741
- Iqcg: Iqcg<esgd12d>/Iqcg<esgd12d> PMID:12855593; Iqcg<esgd12d>/Iqcg<esgd12d> PMID:24362311; Iqcg<esgd12d>/Iqcg<tm1b(EUCOMM)Wtsi> PMID:24362311; 1 more
- Rnf8: Rnf8<Gt(RRR260)Byg>/Rnf8<Gt(RRR260)Byg> PMID:20385750; Rnf8<Gt(AS0574)Wtsi>/Rnf8<Gt(AS0574)Wtsi> PMID:20385750
- repro30: repro30/repro30
- Eif2s3y: X/Eif2s3y<em2Asah> PMID:25579647; X/Eif2s3y<em#Asah> PMID:25579647
- Pik3cb: Pik3cb<tm1.1Ehi>/Pik3cb<tm1.1Ehi> PMID:20053680
- Bcl2l2: Bcl2l2<tm1Sco>/Bcl2l2<tm1Sco> PMID:9770502
- Sycp1: Sycp1<tm1Aps>/Sycp1<tm1Aps> PMID:15937223
- Meiosin (meiosis initiator): Meiosin<em1Keish>/Meiosin<em1Keish> PMID:32032549
- Tpst2 (protein-tyrosine sulfotransferase 2): Tpst2<grt>/Tpst2<grt> PMID:18075202
- Hoxa10: Hoxa10<tm1Rilm>/Hoxa10<tm1Rilm> PMID:7700356; Hoxa10<tm1Ipc>/Hoxa10<tm1Ipc> PMID:7667266
- Prdm9: Prdm9<tm1Ymat>/Prdm9<tm1Ymat> PMID:16292313; Prdm9<repro7>/Prdm9<repro7>; Prdm9<M1045Lja>/Prdm9<M1045Lja> PMID:22258617; 1 more
- Morc1: Morc1<Tg(Tyr)1Az>/Morc1<Tg(Tyr)1Az> PMID:9826705
- Map2: Map2<repro4>/Map2<repro4>
- repro46: repro46/repro46
- Bax: Bax<tm1Sjk>/Bax<tm1Sjk> PMID:7569956; Bax<tm1Sjk>/Bax<tm1Sjk> PMID:16270031
- Cldn11: Cldn11<tm1Ral>/Cldn11<tm1Ral> PMID:10612400
- swm6: swm6/swm6 PMID:12855593
- Bsg: Bsg<tm1Tmu>/Bsg<tm1Tmu> PMID:23727514; Bsg<tm1Tmu>/Bsg<tm1Tmu> PMID:9501026
- Hsf2bp (heat shock transcription factor 2 binding protein): Hsf2bp<em1Roka>/Hsf2bp<em1Roka> PMID:31242413; Hsf2bp<em1Amp>/Hsf2bp<em1Amp> PMID:32845237
- Odad3: Odad3<tm1b(EUCOMM)Hmgu>/Odad3<tm1b(EUCOMM)Hmgu> PMID:31383820
- Poc1a: Poc1a<cha>/Poc1a<cha> PMID:15177549
- Pld6: Pld6<tm1.1Hsas>/Pld6<tm1.1Hsas> PMID:21397847
- Rfx2: Rfx2<tm1Hncs>/Rfx2<tm1Hncs> PMID:26853561
- Meiob: Meiob<tm1.1Ics>/Meiob<tm1.1Ics> PMID:24068956
- Msh4: Msh4<tm1Wed>/Msh4<tm1Wed> PMID:10809667
- Stx2: Stx2<tm1Dcru>/Stx2<tm1Dcru> PMID:16710473; Stx2<repro34>/Stx2<repro34> PMID:18277055
- Fanci: Fanci<tm1.1Itl>/Fanci<tm1.1Itl> PMID:31219578
- Atm (ataxia telangiectasia mutated): Atm<tm1Awb>/Atm<tm1Awb> PMID:8689683; Atm<tm1Led>/Atm<tm1Led> PMID:8917548
- Foxp3: Foxp3<m1Btlr>/Y
- Dhh: Dhh<tm1Amc>/Dhh<tm1Amc> PMID:8805249
- Hspbp1 (HSPA (heat shock 70kDa) binding protein, cytoplasmic cochaperone 1): Hspbp1<tm1Jhoh>/Hspbp1<tm1Jhoh> PMID:24899640
- Prokr2: Prokr2<tm1Api>/Prokr2<tm1Api> PMID:16537498
- Dmc1: Dmc1<tm1Jcs>/Dmc1<tm1Jcs> PMID:9660953; Dmc1<tm1Tkm>/Dmc1<tm1Tkm> PMID:9660954
- Ybx2: Ybx2<tm1Nbh>/Ybx2<tm1Nbh> PMID:15824319
- Cep250: Cep250<em1Glvr>/Cep250<em1Glvr> PMID:35127699; Cep250<tm1b(EUCOMM)Wtsi>/Cep250<tm1b(EUCOMM)Wtsi> PMID:35599622
- olt: olt/olt
- Ppp2r1b: Ppp2r1b<tm1.2Yxy>/Ppp2r1b<tm1.2Yxy> PMID:33913576
- Six5 (sine oculis-related homeobox 5): Six5<tm1Rdd>/Six5<tm1Rdd> PMID:15163633
- Wfdc15a: Wfdc15a<em1Ohbo>/Wfdc15a<em1Ohbo> PMID:39222051
- Etv5: Etv5<tm1Kmm>/Etv5<tm1Kmm> PMID:16107850; Etv5<sco>/Etv5<sco> PMID:24204802
- repro14: repro14/repro14
- Zc3hc1: Zc3hc1<tm1.2Jduy>/Zc3hc1<tm1.2Jduy> PMID:22696294
- Cpsf6: Cpsf6<em1Bcgen>/Cpsf6<+> PMID:38416782
- Spocd1: Spocd1<em1Doca>/Spocd1<em1Doca> PMID:32674113
- Brme1: Brme1<em1Hirok>/Brme1<em1Hirok> PMID:32345962; Brme1<em1Zhal>/Brme1<em1Zhal> PMID:32463460; Brme1<em1Amp>/Brme1<em1Amp> PMID:32845237
- Patz1: Patz1<tm1Pchi>/Patz1<tm1Pchi> PMID:18241078
- Mcmdc2: Mcmdc2<tm3b(EUCOMM)Hmgu>/Mcmdc2<tm3b(EUCOMM)Hmgu> PMID:27760146
- Gmnc (geminin coiled-coil domain containing): Gmnc<tm1.1Strc>/Gmnc<tm1.1Strc> PMID:26933123
- Lhx3: Lhx3<tm1.1Sjr>/Lhx3<tm1.1Sjr> PMID:21149718
- Msh5: Msh5<tm1Rak>/Msh5<tm1Rak> PMID:9916805; Msh5<tm1Htr>/Msh5<tm1Htr> PMID:10072381
- Ranbp9: Ranbp9<Gt(RHA056)Byg>/Ranbp9<Gt(RHA056)Byg> PMID:21561988; Ranbp9<tm1.1Wyan>/Ranbp9<tm1.1Wyan> PMID:25474150
- Boll: Boll<tm1Eyx>/Boll<tm1Eyx> PMID:20335278
- Shoc1: Shoc1<tm2Rjpz>/Shoc1<tm2Rjpz> PMID:29742103
- Sox30: Sox30<tm1a(KOMP)Wtsi>/Sox30<tm1a(KOMP)Wtsi> PMID:29247201; Sox30<em1Laye>/Sox30<em1Laye> PMID:29866902
- Spata22: Spata22<repro42>/Spata22<repro42> PMID:22011390; Spata22<repro42>/Spata22<tm1a(KOMP)Wtsi> PMID:28297563; Spata22<tm1a(KOMP)Wtsi>/Spata22<tm1a(KOMP)Wtsi> PMID:28297563
- Hmga1: Hmga1<tm1Cha>/Hmga1<+> PMID:12874803
- Hormad2: Hormad2<tm1Kura>/Hormad2<tm1Kura> PMID:23039116
- Rec8: Rec8<tm1Mjm>/Rec8<tm1Mjm> PMID:15935783
- Ift56: Ift56<hop>/Ift56<hop> PMID:5088020
- Piwil2: Piwil2<tm1Nkn>/Piwil2<tm1Nkn> PMID:14736746
- Tdrd6: Tdrd6<tm1Jess>/Tdrd6<tm1Jess> PMID:19345099
- Ak7: Ak7<Tg(tetO-Hmox1)67Sami>/Ak7<Tg(tetO-Hmox1)67Sami> PMID:18776131
- Gtf2a1: Gtf2a1<tm1.1Jjdh>/Gtf2a1<tm1.1Jjdh> PMID:24176642
- Golga3: Golga3<repro27>/Golga3<repro27> PMID:23495255
- Polg: Polg<tm1.1Lrsn>/Polg<tm1.1Lrsn> PMID:15164064
- Rxfp2 (relaxin/insulin-like family peptide receptor 2): Rxfp2<tm1Aia>/Rxfp2<tm1Aia> PMID:12217959
- Spo11: Spo11<tm1Mjn>/Spo11<tm1Mjn> PMID:11106739; Spo11<tm1.1Gvpc>/Spo11<tm3Rdco> PMID:23870400
- Kctd19: Kctd19<em1Osb>/Kctd19<em1Osb> PMID:33961623; Kctd19<em1Fcw>/Kctd19<em1Fcw> PMID:35341968
- Nup210l: Nup210l<Tg(Gt(ROSA)26Sor-EGFP)130910Eps>/Nup210l<Tg(Gt(ROSA)26Sor-EGFP)130910Eps> PMID:20034429
- Agtpbp1: Agtpbp1<pcd-Tg(Dhfr)1Jwg>/Agtpbp1<pcd-Tg(Dhfr)1Jwg> PMID:2726749; Agtpbp1<pcd-6J>/Agtpbp1<pcd-6J>
- Cul4a: Cul4a<tm1.2Pra>/Cul4a<tm1.2Pra> PMID:21291880
- Cdk2: Cdk2<tm1Kald>/Cdk2<tm1Kald> PMID:14561402; Cdk2<tm1.1Jro>/Cdk2<+> PMID:22331465
- Far1: Far1<em1(IMPC)Wtsi>/Far1<em1(IMPC)Wtsi> PMID:37039784
- Sbf1: Sbf1<tm1Mlc>/Sbf1<tm1Mlc> PMID:11994405
- Eif4g3: Eif4g3<repro8>/Eif4g3<repro8> PMID:20430745; Eif4g3<Gt(XC431)Byg>/Eif4g3<repro8> PMID:20430745
- 1700028K03Rik: 1700028K03Rik<em1Jzc>/1700028K03Rik<em1Jzc> PMID:30949703
- Slc19a2: Slc19a2<tm1Gelb>/Slc19a2<tm1Gelb> PMID:14738878; Slc19a2<tm1Ejn>/Slc19a2<tm1Ejn> PMID:14567973
- Stra8: Stra8<tm1.1Nbg>/Stra8<tm1.1Nbg> PMID:18799790; Stra8<em4Keish>/Stra8<em4Keish> PMID:32032549
- Mad2l2: Mad2l2<repro22>/Mad2l2<repro22>; Mad2l2<tm1Ymu>/Mad2l2<tm1Ymu> PMID:23463509
- Ar: Ar<tm1.1Verh>/Y PMID:14745012; Ar<tm1.1Jdz>/Y PMID:16326839
- Scaper: Scaper<tm1a(EUCOMM)Hmgu>/Scaper<tm1a(EUCOMM)Hmgu> PMID:32510560
- Tmem203: Tmem203<tm1.1Roml>/Tmem203<tm1.1Roml> PMID:25996873
- Tafazzin: Tafazzin<tm1Dost>/Y PMID:26114544
- hubb: hubb/hubb PMID:4086788
- Fkbp6: Fkbp6<tm1Pngr>/Fkbp6<tm1Pngr> PMID:12764197
- Meioc: Meioc<tm1a(KOMP)Wtsi>/Meioc<tm1a(KOMP)Wtsi> PMID:26742488
- Fads2: Fads2<tm1Wst>/Fads2<tm1Wst> PMID:19172737; Fads2<tm1Mtna>/Fads2<tm1Mtna> PMID:19351970
- Ube2w: Ube2w<tm1d(EUCOMM)Wtsi>/Ube2w<tm1d(EUCOMM)Wtsi> PMID:26601958
- Rad21l: Rad21l<tm1Amp>/Rad21l<tm1Amp> PMID:21743440
- H3f4: H3f4<em1Osb>/H3f4<em1Osb> PMID:28099840; H3f4<em1Aha>/H3f4<em1Aha> PMID:39624989
- Hsp90aa1: Hsp90aa1<Gt(XE444)Byg>/Hsp90aa1<Gt(XE444)Byg> PMID:21209834; Hsp90aa1<tm1.1Udon>/Hsp90aa1<tm1.1Udon> PMID:23213375
- Swsap1: Swsap1<em1Mjn>/Swsap1<em1Mjn> PMID:30305635
- Piwil1 (piwi-like RNA-mediated gene silencing 1): Piwil1<tm1.1Embrp>/Piwil1<+> PMID:22121019
- Pafah1b1: Pafah1b1<Gt(IRESBetageo)1Hha>/Pafah1b1<Gt(IRESBetageo)1Hha> PMID:13129914
- Mlh1: Mlh1<tm1Rak>/Mlh1<tm1Rak> PMID:8674118; Mlh1<tm1Lisk>/Mlh1<tm1Lisk> PMID:8673133
- Ccdc42: Ccdc42<tm1(KOMP)Vlcg>/Ccdc42<tm1(KOMP)Vlcg> PMID:26945718
- repro36: repro36/repro36
- Pin1: Pin1<tm1Tuc>/Pin1<tm1Tuc> PMID:11805292
- Dnmt3l (DNA methyltransferase 3-like): Dnmt3l<tm1Bes>/Dnmt3l<tm1Bes> PMID:11719692; Dnmt3l<tm1Scot>/Dnmt3l<tm1Scot> PMID:15753313
- Tdrkh: Tdrkh<tm1.2Hfl>/Tdrkh<tm1.2Hfl> PMID:23714778
- Ikbkg: Ikbkg<m1Btlr>/Y
- Cep63: Cep63<Gt(EUCE0251h11)Hmgu>/Cep63<Gt(EUCE0251h11)Hmgu> PMID:26158450
- Acvr2a: Acvr2a<tm1Zuk>/Acvr2a<tm1Zuk> PMID:7885474
- Kiss1r: Kiss1r<tm1Coll>/Kiss1r<tm1Coll> PMID:14573733; Kiss1r<tm1.1Lex>/Kiss1r<tm1.1Lex> PMID:22067321
- Sun1: Sun1<tm1.1Ktj>/Sun1<tm1.1Ktj> PMID:19211677
- Fbxo43: Fbxo43<tm1.2Kald>/Fbxo43<tm1.2Kald> PMID:28723571
- Slc4a2: Slc4a2<tm1Jmed>/Slc4a2<tm1Jmed> PMID:14673081
- Fancf: Fancf<tm1Nki>/Fancf<tm1Nki> PMID:21915857
- Slx4: Slx4<tm1a(EUCOMM)Wtsi>/Slx4<tm1a(EUCOMM)Wtsi> PMID:21240276
- Tdrd9: Tdrd9<tm1.1Chum>/Tdrd9<tm1.1Chum> PMID:20059948
- gro25: gro25/gro25 PMID:12955145
- Aff4: Aff4<tm1Nosa>/Aff4<tm1Nosa> PMID:16024815
- Spmip7: Spmip7<tm1Itl>/Spmip7<tm1Itl> PMID:29700843
- Mgat2: Mgat2<tm1.1Jxm>/Mgat2<tm1.1Jxm> PMID:11805078
- Tabl: Tabl/Y
- Adad2: Adad2<em3(IMPC)J>/Adad2<em3(IMPC)J> PMID:32665638; Adad2<em1Shnk>/Adad2<em1Shnk> PMID:36930220; Adad2<em2Shnk>/Adad2<em2Shnk> PMID:36930220
- Faap100: Faap100<em1Jzc>/Faap100<em1Jzc> PMID:37580696
- Gnpat: Gnpat<tm1Just>/Gnpat<tm1Just> PMID:12874108
- Fbxo47: Fbxo47<em1Keish>/Fbxo47<em1Keish> PMID:35310947
- Clcn2: Clcn2<nmf240>/Clcn2<nmf240> PMID:20071672; Clcn2<tm1Tjj>/Clcn2<tm1Tjj> PMID:11250895; Clcn2<tm1Mlv>/Clcn2<tm1Mlv> PMID:11976342; 1 more
- Setx: Setx<tm1.1Mfl>/Setx<tm1.1Mfl> PMID:23593030
- Psma8: Psma8<em1Yuc>/Psma8<em1Yuc> PMID:31358751
- Brca2: Brca2<tm1Cbl>/Brca2<tm1Cbl> PMID:9398843
- Fancd2: Fancd2<em1Tzh>/Fancd2<em1Tzh> PMID:31078270
- Tasp1: Tasp1<tm1.1Jjdh>/Tasp1<tm1.1Jjdh> PMID:24176642
- Ythdc2: Ythdc2<em1Chhe>/Ythdc2<em1Chhe> PMID:28809393; Ythdc2<em2Chhe>/Ythdc2<em2Chhe> PMID:28809393; Ythdc2<em1Embrp>/Ythdc2<em1Embrp> PMID:29033321; 2 more
- Rnf17: Rnf17<tm1Jw>/Rnf17<tm1Jw> PMID:16093322
- Meig1: Meig1<tm1.2Zzha>/Meig1<tm1.2Zzha> PMID:19805151
- Rhbdf2: Rhbdf2<Uncv>/Rhbdf2<Uncv> PMID:10425919
- Hsf5: Hsf5<em1Asla>/Hsf5<em1Asla> PMID:37206036
- Rnf212: Rnf212<repro57>/Rnf212<repro57>
- Cep70 (centrosomal protein 70): Cep70<em1Qiao>/Cep70<em1Qiao> PMID:33980814
- Mybl1 (Myb proto-oncogene like 1): Mybl1<tm1Epr>/Mybl1<tm1Epr> PMID:21750041; Mybl1<repro9>/Mybl1<repro9> PMID:21750041; Mybl1<repro9>/Mybl1<tm1Epr> PMID:21750041
- Gja1: Gja1<tm7(Gja2)Kwi>/Gja1<tm7(Gja2)Kwi> PMID:17408477
- Nutm1 (NUT midline carcinoma, family member 1): Nutm1<tm1Ger>/Nutm1<tm1Ger> PMID:30257209
- Zfp541: Zfp541<em1Fcw>/Zfp541<em1Fcw> PMID:35341968
- Nme5: Nme5<tm1Lex>/Nme5<tm1Lex> PMID:21746835
- Kcnj6: Kcnj6<wv>/Kcnj6<wv> PMID:8081012
- Ranbp1: Ranbp1<tm1Yyo>/Ranbp1<tm1Yyo> PMID:21310149
- Nanos3 (nanos C2HC-type zinc finger 3): Nanos3<tm1Ysa>/Nanos3<tm1Ysa> PMID:12947200
- Nanos2: Nanos2<tm1Ysa>/Nanos2<tm1Ysa> PMID:12947200; Nanos2<tm1Ysa>/Nanos2<tm1Ysa> PMID:18281459
- Majin: Majin<em1Smtb>/Majin<em1Smtb> PMID:34326397; Majin<em2Smtb>/Majin<em2Smtb> PMID:34326397
- Zfp628: Zfp628<em1Frei>/Zfp628<em1Frei> PMID:31932482
- Kit: Kit<W>/Kit<W-v> PMID:8491376; Kit<tm1Bpr>/Kit<tm1Bpr> PMID:16061643
- Fancm: Fancm<tm1.1Htr>/Fancm<tm1.1Htr> PMID:19561169
- Mcm8: Mcm8<tm1.1Geno>/Mcm8<tm1.1Geno> PMID:22771120
- Rpl10l: Rpl10l<em1Qsh>/Rpl10l<em1Qsh> PMID:28502657
- Rbmxl2: Rbmxl2<tm1.2Dell>/Rbmxl2<tm1.2Dell> PMID:30674417
- Tcfl5: Tcfl5<tm1.1Frem>/Tcfl5<tm1.1Frem> PMID:35768632
- Brd7: Brd7<tm1.2Ligy>/Brd7<tm1.2Ligy> PMID:26878912
- Tbpl1: Tbpl1<tm1Rgr>/Tbpl1<tm1Rgr> PMID:11352070; Tbpl1<tm1Saco>/Tbpl1<tm1Saco> PMID:11463376
- Smc1b: Smc1b<tm1Jess>/Smc1b<tm1Jess> PMID:15146193; Smc1b<m1Ham>/Smc1b<m1Ham> PMID:19491376; Smc1b<tm1Jess>/Smc1b<tm2.2Jess> PMID:20817531
- Ehd1: Ehd1<tm1.2Haba>/Ehd1<tm1.2Haba> PMID:20359371
- Bend2: Bend2<em1Hncs>/0 PMID:35613276
- Hmga2: Hmga2<tm1Cha>/Hmga2<tm1Cha> PMID:12032866
- Cib1: Cib1<tm1Prse>/Cib1<tm1Prse> PMID:16982698
- Wt1: Wt1<tm2Hst>/Wt1<+> PMID:16245160
- 1700102P08Rik: 1700102P08Rik<em1Feis>/1700102P08Rik<em1Feis> PMID:31930642
- Insl6: Insl6<tm1Imad>/Insl6<tm1Imad> PMID:19520787
- Vrk1: Vrk1<Gt(RRR178)Byg>/Vrk1<Gt(RRR178)Byg> PMID:19696012
- Ip6k1: Ip6k1<Gt(OST137568)Lex>/Ip6k1<Gt(OST137568)Lex>; Ip6k1<tm1.1Snyd>/Ip6k1<tm1.1Snyd> PMID:18268345
- Scml2: Scml2<em1Shnk>/Scml2<em1Shnk> PMID:25703348; Scml2<em2Shnk>/Scml2<em2Shnk> PMID:25703348
- Hcn2: Hcn2<trls>/Hcn2<trls>
- Lhb: Lhb<tm1Kmr>/Lhb<tm1Kmr> PMID:15569941
- Brca1: Brca1<tm3.1Rjbr>/Brca1<tm3.1Rjbr> PMID:22034435
- Stag3: Stag3<TgTn(sb-cHS4,Tyr)2312COve>/Stag3<TgTn(sb-cHS4,Tyr)2312COve>
- Syce3: Syce3<tm1Rben>/Syce3<tm1Rben> PMID:21637789
- Lmtk2: Lmtk2<tm1Tya>/Lmtk2<tm1Tya> PMID:17158803
- Tdrd1: Tdrd1<tm1Chum>/Tdrd1<tm1Chum> PMID:17038506
- Tsga8: Tsga8<em1Ohbo>/Y PMID:33766931; Tsga8<em2Ohbo>/Tsga8<em2Ohbo> PMID:33766931
- Sycp3: Sycp3<tm1Hoog>/Sycp3<tm1Hoog> PMID:10678170
- Hoxa11: Hoxa11<tm1Ssp>/Hoxa11<tm1Ssp> PMID:7789268
- Mei1 (meiotic double-stranded break formation protein 1): Mei1<m1Jcs>/Mei1<m1Jcs> PMID:10700192
- Spast: Spast<tm1a(KOMP)Wtsi>/Spast<tm1a(KOMP)Wtsi> PMID:36971361
- Rbm5: Rbm5<sda>/Rbm5<sda>; Rbm5<sda>/Rbm5<sda> PMID:23935508
- Ccnb1ip1 (cyclin B1 interacting protein 1): Ccnb1ip1<mei4>/Ccnb1ip1<mei4> PMID:17784788
- Gpat2: Gpat2<tm1.1Nkn>/Gpat2<tm1.1Nkn> PMID:30951587
- Scmh1: Scmh1<tm1Hko>/Scmh1<tm1Hko> PMID:17215307
- Tsc22d3: Tsc22d3<tm1.1Ric>/Y PMID:22110132; Tsc22d3<tm1.2Hum>/Y PMID:22556341
